NSC-48300
Homo sapiens, DGIdb

Targets (4):
- ALDH1A1 (aldehyde dehydrogenase 1 family member A1): DTC
- ALOX15B (arachidonate 15-lipoxygenase type B): DTC
- HPGD (15-hydroxyprostaglandin dehydrogenase): DTC
- HSD17B10 (hydroxysteroid 17-beta dehydrogenase 10): DTC
